# myopathic

Organism: Homo sapiens
Source: Harmonizome dataset GeneRIF Biological Term Annotations
Set type: biological term
Association: gene-biological term associations from literature-supported statements describing functions of genes
Measurement: association by literature curation

Genes (15):
- ATP2A2 (ATPase sarcoplasmic/endoplasmic reticulum Ca2+ transporting 2)
- CAV3 (caveolin 3)
- DMD (dystrophin)
- DNAJB6 (DnaJ heat shock protein family (Hsp40) member B6)
- ETFDH (electron transfer flavoprotein dehydrogenase)
- GSN (gelsolin)
- LMNA (lamin A/C)
- MTM1 (myotubularin 1)
- MYH3 (myosin heavy chain 3)
- MYOT (myotilin)
- RRM2B (ribonucleotide reductase regulatory TP53 inducible subunit M2B)
- RYR1 (ryanodine receptor 1)
- TK2 (thymidine kinase 2)
- TLR3 (toll like receptor 3)
- TLR7 (toll like receptor 7)
